FMNL1 (Homo sapiens): relations recorded in MSigDB transcription factor motif sets

FMNL1 has its expression controlled by ESR1; ETS2; GTF3A; MAFG; MAZ; MTF1; MYOD1; MYOG; NF1; NFE2L1; PAX4; POU1F1; PPARA; SPI1; TCF3; ZIC3.